Organism: Xenopus laevis
Source: Gene Ontology annotations
Aspect: biological process
Evidence codes: IEA electronic annotation

Genes annotated directly: acts upstream of or within, IEA (4):
trh.S, agrp.L, trh.L, agrp.S

Further genes annotated to more specific terms (20):
- rwdd1.S (RWD domain containing 1 S homeolog)
- nr3c1.L (nuclear receptor subfamily 3 group C member 1 L homeolog)
- ube3a.S (ubiquitin protein ligase E3A (human papilloma virus E6-associated protein, Angelman syndrome) S homeolog)
- vdr.S (vitamin D receptor S homeolog)
- rara.S (retinoic acid receptor alpha S homeolog)
- ar.L (androgen receptor L homeolog)
- pdzk1ip1.S (pdzk1 interacting protein 1 S homeolog)
- esr1.S (estrogen receptor 1 S homeolog)
- pgr.S (progesterone receptor S homeolog)
- rarg.L (retinoic acid receptor gamma L homeolog)
- ptf1a.L (pancreas associated transcription factor 1a L homeolog)
- esr2.L (estrogen receptor 2 L homeolog)
- rarb.L (retinoic acid receptor beta L homeolog)
- rwdd1.L (RWD domain containing 1 L homeolog)
- ube3a.L (ubiquitin protein ligase E3A (human papilloma virus E6-associated protein, Angelman syndrome) L homeolog)
- rara.L (retinoic acid receptor alpha L homeolog)
- rarg.S (retinoic acid receptor gamma S homeolog)
- esr1.L (estrogen receptor 1 L homeolog)
- nr3c1.S (nuclear receptor subfamily 3 group C member 1 S homeolog)
- rarb.S (retinoic acid receptor beta S homeolog)

GO term: hormone-mediated signaling pathway
The series of molecular signals mediated by the detection of a hormone.
Identifier: GO:0009755
Synonyms: hormone mediated signalling
Parent terms: is a signal transduction; part of cellular response to hormone stimulus
Child terms with annotated genes: steroid hormone receptor signaling pathway (11); retinoic acid receptor signaling pathway (8); vitamin D receptor signaling pathway (1)
